Organism: Homo sapiens
Source: Enrichr library Rare Diseases AutoRIF ARCHS4 Predictions
Set type: genes associated with a disease
Resource: https://amp.pharm.mssm.edu/geneshot/

Genes (200):
ABCA2, ACAP3, ADAM11, ADCY1, ADGRB2, ADGRL1, AGAP1, AGAP3, ANKRD52, AP2B1, AP3D1, APBB1, APLP1, APP, ARHGAP21, ARHGAP33, ARHGAP35, ARHGEF25, ASPNAT, ATN1, ATP1A3, ATP9A, ATRN, ATXN2L, ATXN7L3,
B3GAT1, B4GALNT4, BAG6, BCL2L2, BRSK1, BSN, CADM3, CADM4, CALM3, CDC42BPB, CDK16, CELF3, CELSR2, CELSR3, CEP170B, CHD4, CIC, CLIP2, CLIP3, CLSTN3, CNTNAP1, CPLX2, CTIF, DAB2IP, DCTN1,
DIRAS1, DLG4, DNAJB2, DNAJC5, DNAJC6, DNM1, DOCK3, DYNC1H1, DYNLL2, ENO2, EPB41L1, FAIM2, FAM131B, FAM168A, FAM168B, FAM219A, FBXL19, FBXO41, GABBR1, GDI1, GIT1, GNAO1, GNB1, GNL1, GPRIN1,
GSK3A, GTF3C1, HCN2, HDLBP, HECTD4, HPCAL4, HTT, HUWE1, INTS1, KCNC3, KCNJ9, KCNQ2, KDM5C, KIF1A, KIF1B, KIF3C, KIF5A, KLC1, KLC2, L1CAM, LMTK3, LONRF2, LSM14B, MADD, MAP1A,
MAP3K10, MAP4, MAPK8IP1, MAPK8IP2, MAPK8IP3, MAPRE3, MAPT, MCF2L, MEGF8, MGAT5B, MINK1, MLLT1, MPRIP, MTCL2, MTSS2, NCDN, NCOR2, NCS1, NDRG4, NEURL4, NFASC, NISCH, NLGN2, NOMO1, NOMO2,
NOP9, NPTXR, NRXN2, NSG2, NYAP1, PAFAH1B1, PDZD4, PI4KA, PIP5K1C, PKD1, PLCG1, PLXNA1, PODXL2, PPFIA3, PPP2R2C, PPP2R5B, PPP3R1, PRPF8, PRR12, PRRC2A, PRRC2B, PTMS, PTPRS, RAB3A, RAB6B,
RAI1, RAP1GAP, RIMS3, RP11-958N24.1, RP5-1187M17.10, RUSC2, SBF1, SCAF1, SCAMP5, SCRN1, SEPTIN3, SEZ6L2, SGSM2, SIN3B, SKI, SLC12A5, SLC22A17, SLC25A23, SLC8A2, SNAP25, SNAP91, SNPH, SPTAN1, SPTBN1, SPTBN2,
SREBF2, SRRM2, STMN3, STRN4, STX1B, STXBP1, SV2A, SYN1, SYP, TAOK2, TBC1D9B, THRA, TMEM151B, TMEM59L, TMEM63B, TNPO2, TOM1L2, TPPP, TRIO, TTYH3, UBA1, UBR4, UNC13A, YWHAG, ZC3H7B

Set: Lubs X-linked mental retardation syndrome
